embryonic caudal fin morphogenesis
Danio rerio, Gene Ontology annotations

The process, occurring in the embryo, by which the anatomical structures of the caudal fin are generated and organized. The caudal fin is an unpaired medial fin mounted at the caudal end of the fish and is the main fin used for propulsion.

Identifier: GO:0035124
Parent terms: is a embryonic medial fin morphogenesis; is a caudal fin morphogenesis
Aspect: biological process
Evidence codes: IMP mutant phenotype

Genes annotated directly (2):
- acvr1l (activin A receptor, type 1 like): acts upstream of or within, IMP PMID:11222141
- tll1 (tolloid-like 1): acts upstream of or within, IMP PMID:10375503; IMP PMID:9395394
